# BICD2

Organism: Homo sapiens
Source: miEAA, miRTarBase mature

microRNAs (81):
- hsa-miR-101-3p
- hsa-miR-106a-5p
- hsa-miR-106b-5p
- hsa-miR-1183
- hsa-miR-1233-5p
- hsa-miR-124-3p
- hsa-miR-1289
- hsa-miR-1301-3p
- hsa-miR-1324
- hsa-miR-141-3p
- hsa-miR-144-3p
- hsa-miR-17-5p
- hsa-miR-191-5p
- hsa-miR-193b-3p
- hsa-miR-194-5p
- hsa-miR-200a-3p
- hsa-miR-20a-5p
- hsa-miR-20b-5p
- hsa-miR-2114-5p
- hsa-miR-216a-5p
- hsa-miR-3117-5p
- hsa-miR-3133
- hsa-miR-3140-5p
- hsa-miR-3160-3p
- hsa-miR-3162-3p
- hsa-miR-3197
- hsa-miR-32-5p
- hsa-miR-3622a-3p
- hsa-miR-3622b-3p
- hsa-miR-3657
- hsa-miR-4263
- hsa-miR-4275
- hsa-miR-4300
- hsa-miR-4324
- hsa-miR-4329
- hsa-miR-4433b-3p
- hsa-miR-4649-3p
- hsa-miR-4669
- hsa-miR-4700-3p
- hsa-miR-4786-5p
- hsa-miR-505-3p
- hsa-miR-510-5p
- hsa-miR-511-3p
- hsa-miR-512-5p
- hsa-miR-519a-3p
- hsa-miR-519b-3p
- hsa-miR-519c-3p
- hsa-miR-519d-3p
- hsa-miR-526b-3p
- hsa-miR-548ag
- hsa-miR-548ai
- hsa-miR-548az-5p
- hsa-miR-548ba
- hsa-miR-548c-3p
- hsa-miR-548t-5p
- hsa-miR-548v
- hsa-miR-5591-5p
- hsa-miR-5690
- hsa-miR-570-5p
- hsa-miR-5700
- hsa-miR-576-5p
- hsa-miR-6090
- hsa-miR-6125
- hsa-miR-615-3p
- hsa-miR-628-5p
- hsa-miR-6502-3p
- hsa-miR-6726-5p
- hsa-miR-6730-3p
- hsa-miR-6765-5p
- hsa-miR-6778-5p
- hsa-miR-6786-5p
- hsa-miR-6804-3p
- hsa-miR-6827-5p
- hsa-miR-7160-5p
- hsa-miR-766-3p
- hsa-miR-769-5p
- hsa-miR-920
- hsa-miR-92a-3p
- hsa-miR-92b-3p
- hsa-miR-93-5p
- hsa-miR-939-5p
